Phenotype: reproductive longevity shortened
Species: Caenorhabditis elegans
Database: WormBase phenotype annotations
Description: Animals stop producing progeny significantly before the time reproduction stops in control animals.
Identifier: WBPhenotype:0002169
Parent terms: is a aging variant

Genes whose perturbation gives this phenotype (5):
- cyb-3 (G2/mitotic-specific cyclin-B3): (RNAi) WBPaper00037682
- daf-16 (Forkhead box protein O): (RNAi) WBPaper00027157
- daf-18 (Phosphatidylinositol 3,4,5-trisphosphate 3-phosphatase and dual-specificity protein phosphatase daf-18): (allele) WBPaper00061952
- E03H4.8 (COPA/B second beta-propeller domain-containing protein): (RNAi) WBPaper00037682
- smc-4 (Structural maintenance of chromosomes protein 4): (RNAi) WBPaper00037682
